# Pulmonary Fibrosis and/or Bone Marrow Failure Syndrome, Telomere-Related, 4

Organism: Rattus norvegicus
Source: Rat Genome Database disease ontology annotations
Evidence codes: ISO sequence orthology

Genes annotated directly (2):
- Pkd1 (polycystin 1, transient receptor potential channel interacting): ISO from ClinVar PMID:17475819
- Parn (poly(A)-specific ribonuclease): ISO from OMIM; ISO from ClinVar PMID:16199547

Identifier: DOID:9002685
Synonyms: PFBMFT4; Pulmonary Fibrosis and/or Bone Marrow Failure, Telomere-Related, 4
Parent terms: is a Pulmonary Fibrosis and/or Bone Marrow Failure Syndrome, Telomere-Related
